lin-29
Caenorhabditis elegans, WormEnrichr library Gene Interaction Hubs BioGRID 2018

Set type: interaction partners of the named gene

Genes (11):
bar-1, clk-2, daf-2, egl-15, eor-1, glp-1, let-60, let-756, lin-45, sel-12, vab-1
